Ganglioside GT3 (d18:0/12:0)
Homo sapiens, Harmonizome dataset HMDB Metabolites of Enzymes

Link: http://www.hmdb.ca/metabolites/HMDB12052
Set type: metabolite
Association: protein-metabolite associations by manual literature curation
Measurement: association by literature curation

Genes (39):
- GBA2 (glucosylceramidase beta 2)
- CPTP (ceramide-1-phosphate transfer protein)
- GLTP (glycolipid transfer protein)
- CD1D (CD1d molecule)
- PIGO (phosphatidylinositol glycan anchor biosynthesis class O)
- GLTPD2 (glycolipid transfer protein domain containing 2)
- PIGC (phosphatidylinositol glycan anchor biosynthesis class C)
- PIGT (phosphatidylinositol glycan anchor biosynthesis class T)
- LBP (lipopolysaccharide binding protein)
- PIGX (phosphatidylinositol glycan anchor biosynthesis class X)
- CD1B (CD1b molecule)
- CD1C (CD1c molecule)
- PIGN (phosphatidylinositol glycan anchor biosynthesis class N)
- GM2A (ganglioside GM2 activator)
- PIGH (phosphatidylinositol glycan anchor biosynthesis class H)
- PIGY (phosphatidylinositol glycan anchor biosynthesis class Y)
- PIGL (phosphatidylinositol glycan anchor biosynthesis class L)
- B3GNT5 (UDP-GlcNAc:betaGal beta-1,3-N-acetylglucosaminyltransferase 5)
- PIGS (phosphatidylinositol glycan anchor biosynthesis class S)
- NPC2 (NPC intracellular cholesterol transporter 2)
- PIGW (phosphatidylinositol glycan anchor biosynthesis class W)
- PLEKHA8P1 (pleckstrin homology domain containing A8 pseudogene 1)
- PIGB (phosphatidylinositol glycan anchor biosynthesis class B)
- PIGA (phosphatidylinositol glycan anchor biosynthesis class A)
- B3GALT5 (beta-1,3-galactosyltransferase 5)
- PIGM (phosphatidylinositol glycan anchor biosynthesis class M)
- PIGG (phosphatidylinositol glycan anchor biosynthesis class G (EMM blood group))
- PLEKHA8 (pleckstrin homology domain containing A8)
- PIGK (phosphatidylinositol glycan anchor biosynthesis class K)
- GBGT1 (globoside alpha-1,3-N-acetylgalactosaminyltransferase 1 (FORS blood group))
- CD1E (CD1e molecule)
- PIGV (phosphatidylinositol glycan anchor biosynthesis class V)
- PIGF (phosphatidylinositol glycan anchor biosynthesis class F)
- PIGZ (phosphatidylinositol glycan anchor biosynthesis class Z (Gwada blood group))
- GPAA1 (glycosylphosphatidylinositol anchor attachment 1)
- PIGP (phosphatidylinositol glycan anchor biosynthesis class P)
- PIGU (phosphatidylinositol glycan anchor biosynthesis class U)
- PIGQ (phosphatidylinositol glycan anchor biosynthesis class Q)
- CD1A (CD1a molecule)
